# coronary disease;

Organism: Homo sapiens
Source: Harmonizome dataset GAD Gene-Disease Associations
Set type: disease
Association: gene-disease associations curated from genetic association studies
Measurement: genetic association by data aggregation from genome-wide association and other genetic association studies

An artery disease that is characterized by plaque building up along the inner walls of the arteries of the heart resulting in a narrowing of the arteries and a reduced blood supply to the cardiac muscles. (Human Disease Ontology, DOID_3393)

Genes (23):
GSTM1, GSTT1, MMP9, NQO1, HSPA1A, AGT, FOLH1, ABCG5, FADS3, FADS2, MACO1, SELP, MMP3, MMP1, DNAH11, FCGR2A, ARG1, CTCF, TNF, LDLR, LIPG, PRMT8, MADD
